NETO1 (Homo sapiens): relations recorded in MSigDB transcription factor motif sets

NETO1 has its expression controlled by ALX1; EGR1; EGR2; EGR3; IRF1; MAZ; SP1; TFAP2A; TRAF4; YY1.